# inflammatory bowel disease 10

Organism: Homo sapiens
Source: Rat Genome Database disease ontology annotations
Evidence codes: EXP inferred from experiment; IAGP association of genotype and phenotype; ISS sequence or structural similarity

An inflammatory bowel disease that has material basis in variation in the ATG16L1 gene on chromosome 2q37.

Genes annotated directly (1):
- ATG16L1 (autophagy related 16 like 1): EXP from CTD; IAGP from OMIM; IAGP from ClinVar PMID:25741868; 1 more

Identifier: DOID:0110885
Synonyms: ATG16L1-RELATED CONDITION; IBD10; inflammatory bowel disease (Crohn disease) 10
Parent terms: is a monogenic disease; is a inflammatory bowel disease
